Organism: Saccharomyces cerevisiae
Source: TFLink, small- and large-scale evidence

Targets (22):
- ADP1 (putative ATP-dependent permease ADP1)
- FSF1 (Fsf1p)
- FUR1 (uracil phosphoribosyltransferase)
- HHF1 (histone H4)
- HHT1 (histone H3)
- HTA2 (histone H2A)
- HTB2 (histone H2B)
- LEU9 (2-isopropylmalate synthase LEU9)
- MIL1 (Mil1p)
- MOB2 (Mob2p)
- OAC1 (Oac1p)
- PGK1 (phosphoglycerate kinase)
- PUF2 (Puf2p)
- RPL13A (60S ribosomal protein eL13 RPL13A)
- RPL22B (60S ribosomal protein eL22 RPL22B)
- RPL39 (60S ribosomal protein eL39 RPL39)
- RPL43A (60S ribosomal protein eL43 RPL43A)
- RPS13 (40S ribosomal protein uS15 RPS13)
- RPS16B (40S ribosomal protein uS9 RPS16B)
- RPS22A (40S ribosomal protein uS8 RPS22A)
- TIM10 (protein transporter TIM10)
- YTM1 (Ytm1p)

Transcription factor: SRB6 (Srb6p)
